Rab GDP-dissociation inhibitor activity (GO:0005093)
Mus musculus, miEAA, GO Annotations indirect mature

microRNAs (3):
mmu-miR-186-5p, mmu-miR-466h-3p, mmu-miR-692
